Gene list: Enkephalin release
Species: Homo sapiens
Database: Harmonizome dataset PANTHER Pathways
Link: http://www.pantherdb.org/pathway/pathDetail.do?clsAccession=P05913
Set type: pathway
Association: protein-pathway associations from curated pathways
Measurement: association by literature curation

Genes (17):
- GNAI3 (G protein subunit alpha i3)
- ADCY2 (adenylate cyclase 2)
- GNAI2 (G protein subunit alpha i2)
- OPRM1 (opioid receptor mu 1)
- PRKACA (protein kinase cAMP-activated catalytic subunit alpha)
- OPRD1 (opioid receptor delta 1)
- CREB1 (cAMP responsive element binding protein 1)
- PRKACG (protein kinase cAMP-activated catalytic subunit gamma)
- PRKACB (protein kinase cAMP-activated catalytic subunit beta)
- ADCY7 (adenylate cyclase 7)
- GNAI1 (G protein subunit alpha i1)
- PRKAR2B (protein kinase cAMP-dependent type II regulatory subunit beta)
- PRKX (protein kinase cAMP-dependent X-linked catalytic subunit)
- GNAO1 (G protein subunit alpha o1)
- PRKAR2A (protein kinase cAMP-dependent type II regulatory subunit alpha)
- PDYN (prodynorphin)
- PENK (proenkephalin)
